Disease: Congenital insensitivity to pain with severe intellectual disability
Species: Homo sapiens
Database: Orphanet rare diseases and associated genes
Description: Congenital insensitivity to pain with severe intellectual disability is a rare autosomal recessive hereditary sensory and autonomic neuropathy characterized by the complete absence of pain perception from birth, an unresponsiveness to soft touch, severe non-progressive cognitive delay, and normal motor movement/behavior and strength. Affected cases retained hot and cold perception.
Identifier: ORPHA:453510
Parent terms: is a Autosomal recessive hereditary sensory and autonomic neuropathy; is a Rare syndromic intellectual disability without multiple congenital anomalies/dysmorphic syndrome

Associated genes (1):
- CLTCL1 (clathrin heavy chain like 1): disease-causing germline mutation(s), PMID:26068709
